buprenorphine pharmacodynamics pathway
Homo sapiens, Rat Genome Database Pathway Ontology annotations

The pathway of buprenorphine-target interaction and of the biochemical or physiological responses to drug. The drug is a non-selective, mixed agonist-antagonist opioid receptor modulator. Genetic variations can cause differences in the response of the organism to the drug.

Identifier: PW:0002191
Parent terms: is a buprenorphine drug pathway
Evidence codes: EXP inferred from experiment

Genes annotated directly: EXP from SMPDB (30):
- ADRA1A (adrenoceptor alpha 1A)
- ATP1A1 (ATPase Na+/K+ transporting subunit alpha 1)
- ATP1A2 (ATPase Na+/K+ transporting subunit alpha 2)
- ATP1A3 (ATPase Na+/K+ transporting subunit alpha 3)
- ATP1A4 (ATPase Na+/K+ transporting subunit alpha 4)
- ATP1B1 (ATPase Na+/K+ transporting subunit beta 1)
- ATP1B2 (ATPase Na+/K+ transporting subunit beta 2)
- ATP1B3 (ATPase Na+/K+ transporting subunit beta 3)
- ATP1B4 (ATPase Na+/K+ transporting family member beta 4)
- CACNA1A (calcium voltage-gated channel subunit alpha1 A)
- CACNA2D2 (calcium voltage-gated channel auxiliary subunit alpha2delta 2)
- CACNB1 (calcium voltage-gated channel auxiliary subunit beta 1)
- CHRNA4 (cholinergic receptor nicotinic alpha 4 subunit)
- CHRNB2 (cholinergic receptor nicotinic beta 2 subunit)
- DRD1 (dopamine receptor D1)
- FXYD2 (FXYD domain containing ion transport regulator 2)
- GRIN1 (glutamate ionotropic receptor NMDA type subunit 1)
- GRIN2A (glutamate ionotropic receptor NMDA type subunit 2A)
- GRIN3A (glutamate ionotropic receptor NMDA type subunit 3A)
- HTR1A (5-hydroxytryptamine receptor 1A)
- KCND2 (potassium voltage-gated channel subfamily D member 2)
- KCNIP2 (potassium voltage-gated channel interacting protein 2)
- OPRM1 (opioid receptor mu 1)
- PCSK2 (proprotein convertase subtilisin/kexin type 2)
- POMC (proopiomelanocortin)
- SCN10A (sodium voltage-gated channel alpha subunit 10)
- SCN1B (sodium voltage-gated channel beta subunit 1)
- SLC6A2 (solute carrier family 6 member 2)
- SLC6A3 (solute carrier family 6 member 3)
- SLC6A4 (solute carrier family 6 member 4)
